Organism: Mus musculus
Source: Enrichr library MGI Mammalian Phenotype Level 4 2024
Set type: genes associated with a phenotype
Resource: http://www.informatics.jax.org/

Genes (14):
Coro7, Col1a1, Gorasp2, Atp2c1, Fyco1, Pfn4, Tmed10, Npc1, Golga2, Rfx2, Yif1b, Orai1, Uso1, Fads2

Gene list: Abnormal Golgi Apparatus Morphology MP:0011743
